# negative regulation of secretion by cell

Organism: Mus musculus
Source: Gene Ontology annotations
Aspect: biological process
Evidence codes: IEA electronic annotation; ISO sequence orthology

Any process that stops, prevents or reduces the frequency, rate or extent of secretion by cell.

Genes annotated directly (2):
- Vamp3 (vesicle-associated membrane protein 3): involved in, ISO
- Vamp8 (vesicle-associated membrane protein 8): involved in, ISO

Genes annotated directly: involved in, IEA (4):
Gnao1 Syt4 Il1b Syt11

Further genes annotated to more specific terms (200):
Kcnq1, Ghsr, Syt1, Wdr41, Mtnr1a, Edn2, Cd84, Vps4b, Il11, Nrg1, Oprk1, Drd2, Gnai1, Oprm1, Cnr1, Apoe, Nmb, Il12a, Maob, Mup2, Ins1, Stxbp3, Snca, Ppp3ca, Mup1,
Ifnb1, Adra2a, Npff, Fam3d, Rabgef1, Sirt4, Cartpt, Anxa1, Rhbdf1, Psmd9, Ptpn11, Tnfrsf1a, Neo1, Gck, Prkg1, Inhbb, Rest, Eny2, Notch1, Cdk5, Ins2, Vsnl1, Entpd1, Tspo, Drd3,
Frmd4a, Hadh, Ghrl, Gja1, Fkbp1b, Srrm3, Slc30a1, Ucn, Edn3, P2ry12, Cd200, Nmu, Irs1, Rap1b, Il13ra2, Map4k4, Il1rapl1, Ucn2, Grm7, Smcr8, Srebf1, Cyp51, Gabbr1, Il6, Idua,
Nf1, Spi1, Mup4, Uts2, Lif, Ptpmt1, Nucb2, Adra2c, Pde3b, Rap1a, Ceacam1, F2r, Braf, Septin5, Madd, Abcc8, Rab11fip5, Htr7, Idh2, Stxbp5l, Npy1r, Chga, Kcnk9, Atp5pf, Sytl4,
Rab11fip1, Sergef, Rab33b, Tcp11, Asic1, Kcnj11, Pfkl, Il12b, Nmur1, Crhbp, Abr, Gnaz, Gnaq, Adipoq, Ptgs1, Npy5r, Ffar4, Bcr, Hdac1, C9orf72, Tbc1d1, Pnkd, Nos1, Mup5, Abat,
Cbarp, Osm, Crhr1, Acvr1c, Kalrn, Cd300a, Mup3, Prkn, Ndufaf2, Igfbp3, Htr1b, Rsad2, Tacr2, P2ry1, Inha, Kcnb1, Cry2, Rhbdf2, Agtr2, Pou5f1, Myo5a, Hc, Drd4, Trim9, Adtrp,
Nckap1l, Atp9a, Pde8b, Hmgcr, Srcin1, Ppp1r9a, Rptor, Rab11fip3, Lep, Lgals9, Trh, Klf7, Kcnj6, Pde1c, Edn1, Hrh3, Ggcx, Midn, Mup11, Fgf23, Il1rn, Epha5, Erp29, Gnai2, Cry1,
Htr6, Hmox1, Mtnr1b, Anxa5, Crh, Ptger3, Ccn3, Rab7, Ucp2, Crhr2, Jagn1, Fmr1, Nr1h3, Ccr2, Npvf, Dph3, Tnfrsf1b, Foxf1, Foxo1, Acsl4, Pde4c, Pparg, Pim3, Adora1, Sirt1

Identifier: GO:1903531
Synonyms: down regulation of cellular secretion; down regulation of secretion by cell; down-regulation of cellular secretion; down-regulation of secretion by cell; downregulation of cellular secretion; downregulation of secretion by cell
Parent terms: is a negative regulation of cellular process; is a negative regulation of secretion; is a regulation of secretion by cell
Regulates: negatively regulates secretion by cell
Child terms with annotated genes: negative regulation of extracellular matrix constituent secretion (4); negative regulation of glutamate secretion (9); negative regulation of serotonin secretion (6); negative regulation of prostaglandin secretion (2); negative regulation of catecholamine secretion (22); negative regulation of exocytosis (40); negative regulation of hormone secretion (108); negative regulation of neurotransmitter secretion (11); negative regulation of protein secretion (98)
